# glutathione transmembrane transport (GO:0034775)

Organism: Homo sapiens
Source: miEAA, GO Annotations indirect mature

microRNAs (76):
hsa-let-7b-5p, hsa-miR-1-3p, hsa-miR-1199-3p, hsa-miR-1224-3p, hsa-miR-1226-5p, hsa-miR-1229-3p, hsa-miR-125b-5p, hsa-miR-1273h-3p, hsa-miR-129-5p, hsa-miR-1291, hsa-miR-1304-5p, hsa-miR-1323, hsa-miR-134-5p, hsa-miR-1343-5p, hsa-miR-145-5p, hsa-miR-16-5p, hsa-miR-1825, hsa-miR-185-3p, hsa-miR-185-5p, hsa-miR-188-5p, hsa-miR-1914-3p, hsa-miR-199a-5p, hsa-miR-199b-5p, hsa-miR-224-5p, hsa-miR-23b-3p,
hsa-miR-2467-3p, hsa-miR-3150a-3p, hsa-miR-3166, hsa-miR-3175, hsa-miR-3180-5p, hsa-miR-3184-5p, hsa-miR-339-5p, hsa-miR-345-5p, hsa-miR-361-3p, hsa-miR-3622a-3p, hsa-miR-3622b-3p, hsa-miR-423-5p, hsa-miR-4254, hsa-miR-4306, hsa-miR-4308, hsa-miR-4323, hsa-miR-4644, hsa-miR-4675, hsa-miR-4741, hsa-miR-4758-3p, hsa-miR-4771, hsa-miR-491-5p, hsa-miR-499b-5p, hsa-miR-5194, hsa-miR-5195-3p,
hsa-miR-520d-5p, hsa-miR-524-5p, hsa-miR-548o-3p, hsa-miR-5582-3p, hsa-miR-610, hsa-miR-615-3p, hsa-miR-634, hsa-miR-6510-5p, hsa-miR-6731-5p, hsa-miR-6734-5p, hsa-miR-6738-5p, hsa-miR-6763-5p, hsa-miR-6805-5p, hsa-miR-6820-5p, hsa-miR-6825-5p, hsa-miR-6834-5p, hsa-miR-6846-5p, hsa-miR-6848-5p, hsa-miR-7-5p, hsa-miR-766-3p, hsa-miR-8085, hsa-miR-873-3p, hsa-miR-9-5p, hsa-miR-935, hsa-miR-939-5p,
hsa-miR-98-5p
